Relations of Saccharomyces cerevisiae RPL38 in curated interaction databases, through Pathway Commons

RPL38 interacts with CCR4 (BioGRID) [PMID 29158339]; CCT6 (IntAct) [PMID 19536198]; CHC1 (IntAct) [PMID 16429126]; COX20 (BioGRID) [PMID 27550809]; CPA1 (IntAct) [PMID 16429126]; CPA2 (IntAct) [PMID 16429126]; DSN1 (BioGRID) [PMID 21107429]; HAS1 (IntAct) [PMID 16429126]; HAT1 (IntAct) [PMID 16429126]; LSG1 (IntAct/BioGRID) [PMID 12374754, 16429126]; LSM12 (IntAct/BioGRID) [PMID 16554755]; MDN1 (IntAct) [PMID 16429126]; MRT4 (IntAct) [PMID 16429126]; NAB2 (BioGRID) [PMID 19840948]; NIP7 (IntAct) [PMID 16429126]; NMD3 (IntAct) [PMID 16429126]; NOC4 (BioGRID) [PMID 29361028]; NOP2 (IntAct) [PMID 16429126]; NSA2 (IntAct) [PMID 16429126]; ORC1 (BioGRID) [PMID 20595233]; PRO1 (IntAct) [PMID 16429126]; PSD2 (IntAct) [PMID 16429126]; RPF1 (IntAct) [PMID 16429126]; RPF2 (IntAct/BioGRID) [PMID 16429126, 21926967, 23788678]; RPL10 (IntAct) [PMID 16429126].
RPL38 interacts with RPL13A (IntAct) [PMID 16429126]; RPL18A (IntAct) [PMID 16429126]; RPL23A (IntAct) [PMID 16429126]; RPL27A (IntAct) [PMID 16429126]; RPL28 (IntAct) [PMID 16429126]; RPL3 (IntAct) [PMID 16429126]; RPL30 (IntAct) [PMID 16429126]; RPL35A (IntAct) [PMID 16429126]; RPL36A (IntAct) [PMID 16429126]; RPL5 (IntAct) [PMID 16429126]; RPL7A (IntAct) [PMID 16429126]; RPS17B (IntAct) [PMID 16429126]; RPS20 (IntAct) [PMID 16429126]; RPS5 (IntAct) [PMID 16429126]; RRP1 (IntAct) [PMID 16429126]; RRP12 (IntAct) [PMID 16429126]; SLA2 (IntAct) [PMID 16429126]; SLF1 (BioGRID) [PMID 22271760]; TOM1 (BioGRID) [PMID 27552055]; USO1 (IntAct) [PMID 16429126]; UTP20 (IntAct) [PMID 16429126].
RPL38 is in a complex with RPL10 (IntAct) [PMID 14681455]; RPL23A (IntAct) [PMID 14681455]; RPL28 (IntAct) [PMID 14681455]; RPL29 (IntAct) [PMID 14681455]; RPL3 (IntAct) [PMID 14681455]; RPL30 (IntAct) [PMID 14681455]; RPL32 (IntAct) [PMID 14681455]; RPL39 (IntAct) [PMID 14681455]; RPL5 (IntAct) [PMID 14681455].